Delta-beta-thalassemia ORPHA:231237
Homo sapiens, Enrichr library Orphanet Augmented 2021

Set type: genes associated with a disease
Resource: http://www.orphadata.org/

Genes (100):
GFI1B CLC GYPA DPEP2 HEMGN DEFA1 CD300LF ALAS2 TRIM58 DEFA4 CMTM2 TYROBP FCN1 SLFN14 GRAP2 CR1L HBA2 CSF3R ADGRE3 CEACAM3 GATA1 KLF1 CLEC1B TAL1 GP9
OR2W3 FCER1A MNDA RHAG HBBP1 LRRC25 CXCR2P1 PPBP HBQ1 NFE2 ITGA2B HK3 CXCR2 GAPT IL18RAP SLC4A1 PROK2 S100A12 DEFA3 CA1 RGS18 PADI4 C11orf21 HBB CR1
FPR1 LILRA2 TUBB1 P2RY13 RASGRP4 FCGR3A LILRA1 FCGR2A TRIM10 C3orf86P SPI1 CLEC12A P2RX1 FCGR3B HBG1 HBD EPB42 CD300A NKG7 KLRF1 CEACAM4 ACRBP MS4A3 IFIT1B MCEMP1
LGALS12 CXCR1 PF4 FPR2 GYPB TREML1 HBA1 LYL1 ADGRG3 TSPAN32 SELP AHSP LY6G6F SLC25A37 BTK AIF1 MYL4 BIN2 HBG2 DEFA1B SPTA1 TREML2 RNASE2 MPIG6B HBM
